Organism: Homo sapiens
Source: Enrichr library BioPlex 2017
Set type: proteins that physically interact with the named protein or belong to its complex
Resource: http://bioplex.hms.harvard.edu/

Genes (10):
FRMD6, HOMER1, P4HA3, PPP1CA, PPP1CC, PRPF19, RASSF7, RASSF8, SGF29, SRGAP3

Gene set: TP53BP2
